neural plate formation
Xenopus laevis, Gene Ontology annotations

The formation of the flat, thickened layer of ectodermal cells known as the neural plate. The underlying dorsal mesoderm signals the ectodermal cells above it to elongate into columnar neural plate cells. The neural plate subsequently develops into the neural tube, which gives rise to the central nervous system.

Identifier: GO:0021990
Parent terms: is a anatomical structure formation involved in morphogenesis; part of neural plate morphogenesis
Child terms with annotated genes: anterior neural plate formation (1)
Aspect: biological process
Evidence codes: IMP mutant phenotype

Genes annotated directly (2):
- pak3.L (p21 protein (Cdc42/Rac)-activated kinase 3 L homeolog): acts upstream of or within, IMP PMID:24095902
- mturn.S (maturin, neural progenitor differentiation regulator homolog (Xenopus) S homeolog): acts upstream of or within, IMP PMID:24095902
